MP:0005095 decreased T cell proliferation
Mus musculus, Enrichr library MGI Mammalian Phenotype 2017

Set type: genes associated with a phenotype

Genes (134):
- Ackr4 (atypical chemokine receptor 4)
- Ahnak (AHNAK nucleoprotein)
- Arhgef6 (Rac/Cdc42 guanine nucleotide exchange factor 6)
- Bcl10 (B cell leukemia/lymphoma 10)
- Bcl2l1 (BCL2-like 1)
- Bcl6b (B cell CLL/lymphoma 6, member B)
- Bclaf1 (BCL2-associated transcription factor 1)
- Bhlhe40 (basic helix-loop-helix family, member e40)
- Bhlhe41 (basic helix-loop-helix family, member e41)
- Cadm1 (cell adhesion molecule 1)
- Ccl5 (C-C motif chemokine ligand 5)
- Ccnd3 (cyclin D3)
- Ccr2 (C-C motif chemokine receptor 2)
- Ccr5 (C-C motif chemokine receptor 5)
- Cd226 (CD226 antigen)
- Cd247 (CD247 antigen)
- Cd2ap (CD2-associated protein)
- Cd4 (CD4 antigen)
- Cd44 (CD44 antigen)
- Cd48 (CD48 antigen)
- Cd5 (CD5 antigen)
- Cd74 (CD74 antigen (invariant polypeptide of major histocompatibility complex, class II antigen-associated))
- Cd83 (CD83 antigen)
- Cd86 (CD86 antigen)
- Cdk6 (cyclin dependent kinase 6)
- Cdkn1b (cyclin dependent kinase inhibitor 1B)
- Ciita (class II transactivator)
- Clec4d (C-type lectin domain family 4, member d)
- Coro1a (coronin, actin binding protein 1A)
- Crh (corticotropin releasing hormone)
- Dbnl (drebrin-like)
- Diaph1 (diaphanous related formin 1)
- Dock8 (dedicator of cytokinesis 8)
- Dusp10 (dual specificity phosphatase 10)
- E2f1 (E2F transcription factor 1)
- Ephb6 (Eph receptor B6)
- Erap1 (endoplasmic reticulum aminopeptidase 1)
- Ets1 (Ets proto-oncogene 1, transcription factor)
- Fcer1g (Fc receptor, IgE, high affinity I, gamma polypeptide)
- Fyb1 (FYN binding protein 1)
- Fyn (Fyn proto-oncogene, Src family tyrosine kinase)
- G6pc2 (glucose-6-phosphatase, catalytic, 2)
- Havcr2 (hepatitis A virus cellular receptor 2)
- Hcls1 (hematopoietic cell specific Lyn substrate 1)
- HLA-DMA
- Hr (Hr, lysine demethylase and nuclear receptor corepressor)
- Hrh1 (histamine receptor H1)
- Igha (immunoglobulin heavy constant alpha)
- Ighm (immunoglobulin heavy constant mu)
- Il10 (interleukin 10)
- Il15ra (interleukin 15 receptor, alpha chain)
- Il1r1 (interleukin 1 receptor, type I)
- Il2 (interleukin 2)
- Il21r (interleukin 21 receptor)
- Il23a (interleukin 23, alpha subunit p19)
- Il2rb (interleukin 2 receptor, beta chain)
- Il2rg (interleukin 2 receptor, gamma chain)
- Il4ra (interleukin 4 receptor, alpha)
- Impdh1 (inosine monophosphate dehydrogenase 1)
- Irf4 (interferon regulatory factor 4)
- Itgal (integrin alpha L)
- Itgam (integrin alpha M)
- Itgb2 (integrin beta 2)
- Jak3 (Janus kinase 3)
- Ksr1 (kinase suppressor of ras 1)
- Lat (linker for activation of T cells)
- Lbr (lamin B receptor)
- Lck (lck proto-oncogene, Src family tyrosine kinase)
- Lcp2 (lymphocyte cytosolic protein 2)
- Lep (leptin)
- Lepr (leptin receptor)
- Lif (leukemia inhibitory factor)
- Lig4 (ligase IV, DNA, ATP-dependent)
- Lrfn2 (leucine rich repeat and fibronectin type III domain containing 2)
- Malt1 (MALT1 paracaspase)
- Map4k3 (mitogen-activated protein kinase kinase kinase kinase 3)
- Mapk14 (mitogen-activated protein kinase 14)
- Mapk3 (mitogen-activated protein kinase 3)
- Mapk8 (mitogen-activated protein kinase 8)
- Mapk9 (mitogen-activated protein kinase 9)
- Mmp19 (matrix metallopeptidase 19)
- Nckap1l (NCK associated protein 1 like)
- Nedd4 (neural precursor cell expressed, developmentally down-regulated 4)
- Nfat5 (nuclear factor of activated T cells 5)
- Nfkb1 (nuclear factor of kappa light polypeptide gene enhancer in B cells 1, p105)
- Nfkbia (nuclear factor of kappa light polypeptide gene enhancer in B cells inhibitor, alpha)
- Myc (Myc proto-oncogene, bHLH transcription factor)
- Nup98 (nucleoporin 98)
- Pdcd1lg2 (programmed cell death 1 ligand 2)
- Pik3cg (phosphatidylinositol-4,5-bisphosphate 3-kinase catalytic subunit gamma)
- Pim2 (Pim2, proto-oncogene, serine/threonine kinase)
- Plau (plasminogen activator, urokinase)
- Ppm1d (protein phosphatase 1D magnesium-dependent, delta isoform)
- Ppp3ca (protein phosphatase 3, catalytic subunit, alpha isoform)
- Ppp3cb (protein phosphatase 3, catalytic subunit, beta isoform)
- Prkce (protein kinase C, epsilon)
- Prkch (protein kinase C, eta)
- Prkcq (protein kinase C, theta)
- Prkdc (protein kinase, DNA activated, catalytic polypeptide)
- Psmb10 (proteasome (prosome, macropain) subunit, beta type 10)
- Ptger4 (prostaglandin E receptor 4 (subtype EP4))
- Ptpn9 (protein tyrosine phosphatase, non-receptor type 9)
- Ptprc (protein tyrosine phosphatase receptor type C)
- Ptprcap (protein tyrosine phosphatase receptor type C polypeptide-associated protein)
- Rac2 (Rac family small GTPase 2)
- Rag2 (recombination activating gene 2)
- Rap1a (Rap1a member of RAS oncogene family)
- Rasgrp1 (RAS guanyl releasing protein 1)
- Rcan1 (regulator of calcineurin 1)
- Rel (Rel proto-oncogene, NFKB subunit)
- Rela (Rela proto-oncogene, NFKB subunit)
- Relb (Relb proto-oncogene, NFKB subunit)
- Rhoh (ras homolog family member H)
- Sash3 (SAM and SH3 domain containing 3)
- Sell (selectin, lymphocyte)
- SERPINA3
- Skil (SKI-like proto-oncogene)
- Slfn2 (schlafen 2)
- St3gal2 (ST3 beta-galactoside alpha-2,3-sialyltransferase 2)
- Stat5b (signal transducer and activator of transcription 5B)
- Stat6 (signal transducer and activator of transcription 6)
- Tcra (T cell receptor alpha chain)
- Tespa1 (thymocyte expressed, positive selection associated 1)
- Themis (thymocyte selection associated)
- Tnfrsf13c (tumor necrosis factor receptor superfamily, member 13c)
- Tnfrsf1b (tumor necrosis factor receptor superfamily, member 1b)
- Tnfsf13b (tumor necrosis factor (ligand) superfamily, member 13b)
- Tnfsf4 (tumor necrosis factor (ligand) superfamily, member 4)
- Trp53 (transformation related protein 53)
- Tyrobp (TYRO protein tyrosine kinase binding protein)
- Ube2n (ubiquitin-conjugating enzyme E2N)
- Vav1 (vav guanine nucleotide exchange factor 1)
- Was (Wiskott-Aldrich syndrome)
- Zap70 (zeta-chain (TCR) associated protein kinase)
